Organism: Homo sapiens
Source: DSigDB
Evidence: ChEMBL activity

Targets (8):
- HTT (huntingtin): Potency 2238.7 nM
- NFKB1 (nuclear factor kappa B subunit 1): EC50 1518.0 nM
- NFKB2 (nuclear factor kappa B subunit 2): EC50 1518.0 nM
- NPC1 (NPC intracellular cholesterol transporter 1): Potency 89.1 nM
- RAB9A (RAB9A, member RAS oncogene family): Potency 316.2 nM
- RELA (RELA proto-oncogene, NF-kB subunit): EC50 1518.0 nM
- SMN1; SMN2: Potency 1258.9 nM
- TP53 (tumor protein p53): Potency 10000.0 nM

Compound: indoprofen
